Organism: Homo sapiens
Source: GenCC gene-disease validity submissions

Genes (1):
- SNX10 (sorting nexin 10): definitive (autosomal recessive, ClinGen) PMID:22174188 PMID:22499339; strong (autosomal recessive, Genomics England PanelApp); strong (autosomal recessive, Labcorp Genetics (formerly Invitae)) PMID:23123320 PMID:23280965; strong (autosomal recessive, PanelApp Australia) PMID:22499339 PMID:23123320

Disease: autosomal recessive osteopetrosis 8
Identifier: MONDO:0014040
